16513838-Table3
Homo sapiens, Harmonizome dataset GeneSigDB Published Gene Signatures

Study: PMID:16513838
Link: http://genesigdb.org/genesigdb/signaturedetail.jsp?signatureId=16513838-Table3
Set type: PubMedID
Association: gene-PubMedID associations by PubMedID of publication reporting gene signature
Measurement: association by data aggregation

Genes (33):
ADGRB3, BUB1, CD36, CDCA8, CDY1, CREB5, DLG5, DUSP4, EBNA1BP2, GNAT1, KCNJ14, LSM4, MYO7A, NEFL, OR5I1, PHOX2B, PLG, PNKP, PPAT, PRPSAP1, PSEN2, RASA2, RBP1, RELB, RHOB,
SETMAR, SIX4, TCF19, TFF2, TNFSF9, TRIM29, USP47, VSNL1
